Organism: Mus musculus
Source: miEAA, GO Annotations indirect mature

microRNAs (1):
mmu-miR-375-3p

microRNA set: enterocyte differentiation (GO:1903703)
